Disease: primary cerebellar degeneration
Species: Rattus norvegicus
Database: Rat Genome Database disease ontology annotations
Description: A heterogenous group of degenerative syndromes marked by progressive cerebellar dysfunction either in isolation or combined with other neurologic manifestations. Sporadic and inherited subtypes occur. Inheritance patterns include autosomal dominant, autosomal recessive, and X-linked.
Identifier: DOID:9277
Synonyms: corticostriatal spinal degeneration; corticostriatal-spinal degenerations; Early Onset Cerebellar Ataxia; Familial Spinocerebellar Degeneration; familial spinocerebellar degenerations; Hereditary Spinocerebellar Degeneration
Parent terms: is a neurodegenerative disease; is a cerebellar disease; is a spinal cord disease; is a Nervous System Heredodegenerative Disorders
Child terms with annotated genes: infantile cerebellar-retinal degeneration (2); neurodevelopmental disorder with cerebellar atrophy and motor dysfunction (1); cerebellar atrophy, developmental delay, and seizures (1); cerebellar atrophy with seizures and variable developmental delay (2); autosomal recessive spinocerebellar ataxia 2 (1); autosomal recessive spinocerebellar ataxia 19 (1); Galloway-Mowat syndrome (12); cerebellar atrophy, visual impairment, and psychomotor retardation (1); Friedreich ataxia (3); olivopontocerebellar atrophy (20); Spinocerebellar Ataxias (299); Neurodevelopmental Disorder with Microcephaly, Cerebral Atrophy, and Visual Impairment (1); NEURODEVELOPMENTAL DISORDER WITH CEREBELLAR ATROPHY AND WITH OR WITHOUT SEIZURES (3)
Further genes annotated only to more specific terms: 316
Evidence codes: ISO sequence orthology

Genes annotated directly (22):
- Nudt2 (nudix hydrolase 2): ISO from ClinVar PMID:25741868
- Mpz (myelin protein zero): ISO from ClinVar PMID:25741868
- Ercc4 (ERCC excision repair 4, endonuclease catalytic subunit): ISO from ClinVar PMID:20221251
- Sqstm1 (sequestosome 1): ISO from ClinVar PMID:25741868
- mt-Nd1 (NADH dehydrogenase 1, mitochondrial): ISO from ClinVar PMID:23246842
- Gls (glutaminase): ISO from ClinVar PMID:25741868
- Fga (fibrinogen alpha chain): ISO from ClinVar PMID:25741868
- Ighmbp2 (immunoglobulin mu DNA binding protein 2): ISO from ClinVar PMID:23566544
- Ank2 (ankyrin 2): ISO from ClinVar PMID:25741868
- Des (desmin): ISO from ClinVar PMID:25741868
- Kif1a (kinesin family member 1A): ISO from ClinVar PMID:25741868
- Sil1 (SIL1 nucleotide exchange factor): ISO from CTD; ISO from OMIM
- Dok7 (docking protein 7): ISO from ClinVar PMID:16917026
- Pla2g6 (phospholipase A2 group VI): ISO from ClinVar PMID:18414213
- Setx (senataxin): ISO from ClinVar PMID:25741868
- Sh3tc2 (SH3 domain and tetratricopeptide repeats 2): ISO from ClinVar PMID:25741868
- Acan (aggrecan): ISO PMID:9192671
- Dnm2 (dynamin 2): ISO from ClinVar PMID:17636067
- Sacs (sacsin molecular chaperone): ISO from ClinVar PMID:20488193
- Jag1 (jagged canonical Notch ligand 1): ISO from ClinVar PMID:25741868
- Hnrnpdl (heterogeneous nuclear ribonucleoprotein D-like): ISO from ClinVar PMID:25741868
- Med13 (mediator complex subunit 13): ISO from ClinVar
